# T cell, Skin, Cutaneous T cell lymphoma

Organism: Homo sapiens
Source: CellMarker 2.0
Tissue: Skin
Condition: Cutaneous T cell lymphoma

Marker genes (7):
- CD5 (CD5 molecule): experiment (PMID 34795254)
- CD3: experiment (PMID 34757808, 34795254)
- FOXP3 (forkhead box P3): experiment (PMID 34795254)
- CD4 (CD4 molecule): experiment (PMID 34757808, 34795254)
- CD2 (CD2 molecule): experiment (PMID 34795254)
- IL2RA (interleukin 2 receptor subunit alpha): reported as CD25; experiment (PMID 34795254)
- CD7 (CD7 molecule): experiment (PMID 34795254)

Cell Ontology: CL:0000084
Papers: Oncostatin M can sensitize sensory neurons in inflammatory pruritus. Science translational medicine 2021 (PMID 34757808) | Immune cell topography predicts response to PD-1 blockade in cutaneous T cell lymphoma. Nature communications 2021 (PMID 34795254)
